# spliceosomal complex disassembly

Organism: Arabidopsis thaliana
Source: Gene Ontology annotations
Aspect: biological process
Evidence codes: IBA biological aspect of ancestor; IEA electronic annotation

Disassembly of a spliceosomal complex with the ATP-dependent release of the product RNAs, one of which is composed of the joined exons. In cis splicing, the other product is the excised sequence, often a single intron, in a lariat structure.

Genes annotated directly (2):
- STIPL1 (GC-rich sequence DNA-binding factor-like protein with Tuftelin interacting domain-containing protein): involved in, IEA; IBA
- AT2G42330 (GC-rich sequence DNA-binding factor-like protein with Tuftelin interacting domain-containing protein): involved in, IEA; IBA

Identifier: GO:0000390
Synonyms: spliceosome complex disassembly
Parent terms: is a protein-RNA complex disassembly; part of mRNA splicing, via spliceosome
